# increased size of the proctodeum

Organism: Xenopus tropicalis
Source: Xenbase phenotype annotations

An increase in the size of the proctodeum.

Genes whose perturbation gives this phenotype (2):
- acvr1 (activin A receptor type 1): CRISPR PMID:27219625
- hmgb3 (high mobility group box 3): morpholino injection PMID:14745953

Identifier: XPO:0130287
Synonyms: enlarged proctodeum
